# REACTOME_DEFECTIVE_PYROPTOSIS

Organism: Homo sapiens
Source: MSigDB 2026.2.Hs, Reactome pathways

Defective pyroptosis

Members (72):
DNMT1, DNMT3A, DNMT3B, EED, EZH2, GSDME, H2AB1, H2AC14, H2AC18, H2AC19, H2AC20, H2AC4, H2AC6, H2AC7, H2AC8, H2AJ, H2AX, H2AZ2, H2BC1, H2BC10, H2BC11, H2BC12, H2BC12L, H2BC13, H2BC14,
H2BC15, H2BC17, H2BC21, H2BC26, H2BC3, H2BC4, H2BC5, H2BC6, H2BC7, H2BC8, H2BC9, H3-3A, H3-3B, H3C1, H3C10, H3C11, H3C12, H3C13, H3C14, H3C15, H3C2, H3C3, H3C4, H3C6, H3C7,
H3C8, H4C1, H4C11, H4C12, H4C13, H4C14, H4C15, H4C16, H4C2, H4C3, H4C4, H4C5, H4C6, H4C8, H4C9, POLA1, POLA2, PRIM1, PRIM2, RBBP4, RBBP7, SUZ12

Exact source: R-HSA-9710421
